Gene set: PMC3196688-1755-8794-4-71-S3.DOC-0-angiogenesis AT Up
Species: Homo sapiens
Database: Enrichr library Rummagene signatures
Study: PMC3196688
Set type: gene sets mined from supplementary tables of open-access papers
Resource: https://rummagene.com/

Labelled up (27):
ITGA2, TGM2, FCRLA, LIF, ZIC2, NRP2, ANGPTL4, NR4A3, EREG, CCL2, SERPINE1, FGF2, ANPEP, WNT2, TNFAIP2, EDN1, IL1B, ZNF281, WNT5A, TBX3, NDP, PRRX1, CCN1, MSX2, MCL1,
TGFA, BMP2
